# positive regulation of mitochondrial fission

Organism: Drosophila melanogaster
Source: Gene Ontology annotations
Aspect: biological process
Evidence codes: IBA biological aspect of ancestor; IDA direct assay; IGI genetic interaction; IMP mutant phenotype; ISS sequence or structural similarity

Any process that increases the rate, frequency or extent of mitochondrial fission. Mitochondrial fission is the division of a mitochondrion within a cell to form two or more separate mitochondrial compartments.

Genes annotated directly (12):
- Mul1 (Mitochondrial E3 ubiquitin protein ligase 1): involved in, IMP PMID:24898855; IBA
- Fis1 (Fission, mitochondrial 1): involved in, IMP PMID:20194754
- Adck1 (aarF domain containing kinase 1): involved in, IMP PMID:31125351
- Pgam5 (Phosphoglycerate mutase 5): involved in, IDA PMID:21151955; IBA
- Pgam5-2 (Phosphoglycerate mutase 5-2): involved in, IDA PMID:21151955; IBA
- Pink1 (PTEN-induced putative kinase 1): involved in, IMP PMID:18799731; IMP PMID:20194754; IBA
- park (parkin): involved in, IMP PMID:18799731; IMP PMID:20194754
- spir (spire): involved in, ISS
- CG30159 (uncharacterized protein): involved in, ISS
- Drp1 (Dynamin related protein 1): involved in, IMP PMID:20194754
- YME1L (YME1 like ATPase): involved in, IGI with Adck1 PMID:31125351
- CG16781 (uncharacterized protein): involved in, ISS

Identifier: GO:0090141
Synonyms: positive regulation of mitochondrial division
Parent terms: is a positive regulation of organelle organization; is a positive regulation of developmental process; is a regulation of mitochondrial fission
Regulates: positively regulates mitochondrial fission
